Organism: Homo sapiens
Source: ChEA3, GTEx co-expression library
Content: the 300 genes whose expression follows the factor's most closely across GTEx samples

Co-expressed genes (300):
NFIL3, ZNF394, RARA, BIN3, PHC2, STX11, RELT, CSRNP1, DEDD, PNRC1, AGO2, RAB20, ELL, NINJ1, GLA, NLRP3, PGS1, C5AR1, UBALD2, CD55, LCP2, MCOLN1, PXN-AS1, PPP1R18, CD99P1,
RIN3, SBNO2, PLK3, DENND3, SERTAD3, SNORD10, FCAR, CSGALNACT2, ZNF586, TREM1, ADGRG3, SNORD89, RAB43, ERICH1, TNFRSF1B, TLR2, RARA-AS1, OSM, RNASEK, CASP4, NUTM2B-AS1, CFLAR-AS1, CMTM7, CD300C, CD300E,
PELATON, MEFV, MAP2K3, LUCAT1, VNN3P, TNFRSF1A, RHOG, RNF149, ABHD5, C5AR2, NADK, PIK3R5, H2BC4, ACSL1, SLC11A1, ARRB2, NAMPT, POU5F1P3, SYTL3, BRI3, HSPBAP1, SIGLEC7, USP15, TMEM140, OSCAR,
PLAUR, LILRB2, LRRC25, SEMA3F-AS1, C1orf162, THEMIS2, IL1RAP, SH2B2, NXT1, IFNGR2, ADAM8, IRAK3, LILRB3, ANXA2R, CRTC2, STX4, HBB, ZC3H3, CARD19, LITAF, ING1, TNFSF8, ADGRE5, GK, TLE3,
SPI1, CCR1, UBAP1, RMC1, SIRPB1, LILRA6, SDCBP, APBB1IP, ITGAM, NCR1, GRAMD1A, ITGAX, STK17B, FYB1, HBA2, CHST15, EMILIN2, LAIR1, CYTH4, CD300LF, VTI1A, RELA, HCST, RHBDF2, NOP10,
PRAM1, GTPBP1, CD33, SLC15A4, SLA, FMNL1, TGFB1, FXYD5, H2AC20, BST1, PPCDC, ARAP1-AS2, BCL6, TNFSF13B, MCTP2, CXorf38, ELF4, CLEC7A, FGR, CHIC2, ZNF787, FERMT3, SLC15A3, IRF2, HCAR3,
PSTPIP2, AOAH, FPR2, SAMSN1, PATL1, TRIM38, ATG2A, LINC00937, ADAP2, AP5B1, TYROBP, CCRL2, DNTTIP1, IL17RA, TBXAS1, WAS, SNORD35B, PSTPIP1, DOK2, TYMP, RNF166, GMIP, DGCR11, TSEN34, BACC1,
KAT6A, C3AR1, CSF2RA, RAB44, RABGEF1, PYGL, INE1, STX5, HAVCR2, ADGRE2, PTPRE, PROK2, IFNGR1, CEBPD, MAPK14, GPSM3, HTRA2, CDC26, HLA-B, NCF2, FAM157A, BCL3, ADAMTSL4-AS1, PILRA, IGFLR1,
SNORD12B, ZNF438, RELB, MLKL, SP110, VASP, SIPA1, RILPL2, LSP1, MAP3K8, SLC2A3, EXD2, MED11, HCAR2, NRBF2, VENTX, BMX, PADI4, R3HDM4, SLC16A3, TREML3P, SDF2, LAPTM5, SIGLEC9, CYTIP,
H2AC6, CBX5, GNB2, NOCT, FCER1G, RNF24, PCBP1, TMEM71, RASGRP4, FGD3, TAGAP, MYD88, QTGAL, IFNAR2, ZYX, ALPK1, CD14, RIPOR2, VAV1, DHX34, RGL4, IFI30, CTBS, MAP3K3, ZNF143,
RAB32, CEACAM3, RGS19, ARHGAP25, KLRD1, BIN2, CD300A, SIGLEC14, DPYD, AGTRAP, ITGB2, GMEB1, HLX, HCK, BBC3, ZDHHC18, PCED1B-AS1, PPP4C, CLEC4A, CDC42SE1, KIR2DL4, GNA13, TMEM179B, SERTAD1, DDX60L,
CYREN, RIT1, APOBR, CFP, CD68, TXK, IL18RAP, DYSF, RNF113A, TEPSIN, CD300LB, PIAS1, APBA3, C19orf38, IL18R1, FCGR2A, KDM6B, SH3BGRL3, LILRB4, POLR1H, FES, BCL2A1, CDC42BPB, CCND3, CR1

Transcription factor: CEBPB (CCAAT enhancer binding protein beta)
